ClinVar Gene-Phenotype Associations
Organism: Homo sapiens
Source: Harmonizome
SNP-phenotype associations curated by ClinVar users from various sources

## Short-rib thoracic dysplasia 10 with or without polydactyly
Genes: IFT172

## Immunodeficiency with hyper IgM type 2
Genes: AICDA

## Severe combined immunodeficiency due to ADA deficiency
Genes: ADA

## Protein S deficiency
Genes: PROS1

## Mental retardation, X-linked 45
Genes: ZNF81

## BLOOD GROUP--OK
Genes: BSG

## X-linked lymphoproliferative syndrome 1
Genes: SH2D1A

## Microcephaly, postnatal progressive, with seizures and brain atrophy
Genes: MED17

## Chondrodysplasia punctata 2 X-linked dominant
Genes: EBP

## Ciliary dyskinesia, primary, 10
Genes: DNAAF2

## Deafness, autosomal dominant 3a
Genes: GJB2

## Congenital disorder of glycosylation type 2C
Genes: SLC35C1

## Bardet-Biedl syndrome 14
Genes: CEP290

## Stocco dos Santos syndrome
Genes: SHROOM4

## Mandibulofacial dysostosis, Treacher Collins type, autosomal recessive
Genes: POLR1C

## Cold-induced sweating syndrome 1
Genes: CRLF1

## Osteopetrosis with renal tubular acidosis
Osteopetrosis with renal tubular acidosis is a rare disorder characterized by osteopetrosis (see this term), renal tubular acidosis (RTA), and neurological disorders related to cerebral calcifications. (Orphanet Rare Disease Ontology, Orphanet_2785)
Genes: CA2

## Episodic pain syndrome, familial, 2
Genes: SCN10A

## 3-methylcrotonyl CoA carboxylase 2 deficiency
Genes: MCCC2

## Microcephaly 10, primary, autosomal recessive
Genes: ZNF335

## HYPERALDOSTERONISM, FAMILIAL, TYPE III
Genes: KCNJ5

## Glycine N-methyltransferase deficiency
Genes: GNMT

## Osteopetrosis autosomal recessive 7
Genes: TNFRSF11A

## Charcot-Marie-Tooth disease, type 4J
Genes: FIG4

## Peroxisome biogenesis disorder 5B
Genes: PEX2

## Familial hypercholesterolemia
A familial hyperlipidemia characterized by very high levels of low-density lipoprotein (LDL) and early cardiovascular disease. (Human Disease Ontology, DOID_13810)
Genes: APOB, LDLR

## Renal tubular acidosis with progressive nerve deafness
Genes: ATP6V1B1

## Deafness, autosomal recessive 70
Genes: PNPT1

## Diamond-Blackfan anemia 7
Genes: RPL11

## Ullrich congenital muscular dystrophy
OMIM mapping confirmed by DO. [SN]. (Human Disease Ontology, DOID_0050558)
Genes: COL6A3

